Organism: Homo sapiens
Source: Gene Ontology annotations
Aspect: biological process
Evidence codes: IBA biological aspect of ancestor; IDA direct assay; ISS sequence or structural similarity; TAS traceable author statement

Genes annotated directly (10):
- CYP1A1 (cytochrome P450 family 1 subfamily A member 1): involved in, TAS
- CYP1A2 (cytochrome P450 family 1 subfamily A member 2): involved in, TAS
- CYP1B1 (cytochrome P450 family 1 subfamily B member 1): involved in, TAS
- CYP2C19 (cytochrome P450 family 2 subfamily C member 19): involved in, TAS; IBA
- CYP2C8 (cytochrome P450 family 2 subfamily C member 8): involved in, IDA PMID:7574697; TAS; IBA
- CYP2C9 (cytochrome P450 family 2 subfamily C member 9): involved in, IDA PMID:7574697; TAS; IBA
- CYP2J2 (cytochrome P450 family 2 subfamily J member 2): involved in, IDA PMID:11901223; IDA PMID:8631948; TAS
- CYP4A11 (cytochrome P450 family 4 subfamily A member 11): involved in, IDA PMID:9618440
- CYP4F12 (cytochrome P450 family 4 subfamily F member 12): involved in, ISS
- CYP4F2 (cytochrome P450 family 4 subfamily F member 2): involved in, IDA PMID:20861217; IDA (has input 20-HETE) PMID:9618440

Genes annotated directly: involved in, IBA (8):
- CYP2A6 (cytochrome P450 family 2 subfamily A member 6)
- CYP2C18 (cytochrome P450 family 2 subfamily C member 18)
- CYP2B6 (cytochrome P450 family 2 subfamily B member 6)
- CYP2S1 (cytochrome P450 family 2 subfamily S member 1)
- CYP2F1 (cytochrome P450 family 2 subfamily F member 1)
- CYP2A7 (cytochrome P450 family 2 subfamily A member 7)
- CYP2E1 (cytochrome P450 family 2 subfamily E member 1)
- CYP2A13 (cytochrome P450 family 2 subfamily A member 13)

GO term: epoxygenase P450 pathway
The chemical reactions and pathways by which arachidonic acid is converted to other compounds including epoxyeicosatrienoic acids and dihydroxyeicosatrienoic acids.
Identifier: GO:0019373
Parent terms: is a arachidonate metabolic process
